Transcription factor: ZNF22 (zinc finger protein 22)
Species: Homo sapiens
Database: ChEA3 tissue library, fibroblast
Content: genes co-expressed with the factor in samples of this tissue

Co-expressed genes (300):
RPL15, C6orf62, EIF2S3, PAFAH1B2, CSNK1A1, EIF3M, PRDX3, LSM12, HMGB1, TSPYL1, LDHB, MORF4L1, SUMO1, PMS2P7, PPP1CB, EIF4E, PAK1IP1, SMU1, SRSF3, SEC22B, HMGN3, PSMA4, NDUFV2P1, SVBP, SLC25A5,
TBX15, SET, SAR1A, SENP5, PRELID3B, EIF3E, AEBP2, CAPZA1, TBL1XR1, HAUS1, MDH1, VTA1, MRPL42, DPYSL2, THRAP3, MAPK1IP1L, TMEM209, TIMCC, RBIS, LSM6, YWHAE, CEP57L1, SRSF6, SUMO2, RAP2B,
NPM1, EBP, PSMA2, PCNP, DEDD, YWHAZ, MIER1, SKP1, MOB1A, PPT1, RP11-9D8.1, SRP9, DLD, CDC26, RP11-288E14.2, RP11-64K7.1, PRXL2C, CNOT9, TMX1, PIP4K2A, COPS4, DCUN1D1, MARCKS, SPCS2, MOB4,
LIN7C, SLC25A5P1, MRPL3, BICC1, HMGN2, TXNDC9, ABRACL, RPL21, TMEM33, C11orf58, PPP2R5C, FRG1HP, UTP11, SMIM30, MRPL13, TMEM14A, CNIH4, EIF4EP2, RPL5, ATP5PB, RP11-78H18.2, TRA2A, PPAT, COX16, PTEN,
UBE2V2, NUP37, SNX5P1, RAMAC, PSME2P2, EIF3I, IFT25, EEF1E1, TOR1AIP2, GPBP1, ERO1A, CIAO2A, NOL11, TPI1, ACP1, TPMT, SRI, RAP2C, BCCIP, CACUL1, LCLAT1, SRPRB, TAF11, RP11-85G20.2, DDX47,
RPL3, RWDD2B, ARID5B, TFAM, CHP1, ZFAND1, RP11-111F16.2, RPS16P9, SFTPB, AXL, EEF1GP1, CEP57, HNRNPH1, TMEM167A, ACYP1, RP11-234B24.6, GLO1, SNX2, RP11-378G13.2, TEX30, MRPL50, BTF3L4, ASF1A, TLK1, TSPAN6,
RSL24D1, SKA2, FNIP1, XTBD1, ARF6, LRTM1, HSBP1, PSMD11, H3-3B, TRIAP1, LRIF1, TMEM170A, LBR, MRPS10, DCAF13, EIF2S1, RNF138, TMTC3, THUMPD1, LYL1, SMIM26, TMEM263, PSMA3, POLR1D, TAF1B,
DNAJC3, KCNC2, ATP5PO, PPP6R3, ZFP37, TMSB15B, SF3A3, EXOSC8, ANP32E, AP002962.1, HPF1, PDS5B, ILF2, UBE2N, RPL7P56, FKBP3, SS18L2, CLDND1, MTPAP, RP13-565O16.2, GDI2, NECAB1, NFU1, SERINC5, CDC123,
PPP6C, SDHD, EEF1A1P25, SYPL1, PSMD12, NDUFA5, UBE2B, ZNG1B, CYCS, MRPL32, GLTP, AC067945.3, ANXA2P1, UBE2G1, TMEM126B, B3GAT1, METTL5, AMY2A, RAET1K, SDHAF3, MAGOHB, STMP1, GLRXP3, RP11-762I7.5, GRM7,
RP11-611O2.3, GAPDHP74, CISD2, NDUFB4, RPL7, RP11-548K12.9, ACADM, ERGIC2, MRPL44, ORC2, MNAT1, EYA3, RPL7P33, ETNK1, DNAJC19, COPS8, RSL1D1, URGCP-MRPS24, NAA25, STRN3, GULP1, VCF2, CACYBPP2, EEF1A1P2, EIF2B3,
ATG5, ATP8B5P, SF3B6, TMEM254, PRAC1, EIF1AY, DPH3, TAF9, TMEM242, NUDCD1, NDUFA9, SIKE1, PRPF39, RPL3P12, RPL21P127, SPCS2P4, POLR2D, ABT1, CDC42, RPL7P50, NUP107, NUDCD2, C1GALT1C1, PDXDC2P, SRSF7,
ACOT13, MMADHC, RP11-113D6.10, PAIP2, PRPS2, LSM2, FDFT1, RP11-407P2.1, DERL2, PTBP2, MORF4L2, RBBP4, SEPTIN7, THYN1, HBS1L, NDUFAF4, EXOSC7, TMEM126A, CAPZA2, C1orf56, CTTN, PFDN4, TOMM22, RP1-102G20.2, PPWD1
